Organism: Homo sapiens
Source: ChEA3 tissue library, skin
Content: genes co-expressed with the factor in samples of this tissue

Co-expressed genes (300):
CNR2, SIX3, MS4A10, CRB1, AFMID, PDE11A, GPLD1, GDPGP1, CNDP1, LLNLF-187D8.1, TRIM72, CACNA1D, SPATA4, PCDHB1, ZNF333, RP11-44M6.3, USP9YP18, TSPY14P, RP11-677O4.5, IGHD2OR15-2A, IGHD2OR15-2B, SLC29A4, IGLVIV-53, MTND5P22, UBDP1,
TSPY23P, LA16C-2F2.5, IGLVI-42, TRAPPC2P8, AC007967.2, WI2-2221J1.1, IGHVIII-67-3, RP11-317O24.3, RP11-373F14.1, IGLV3-31, RP11-475F14.1, SHOX, AC098784.1, KRTAP9-10P, RP4-655C5.7, ELOCP12, ELOCP6, RP11-598G2.1, RP11-407A16.8, CH17-223I5.10, DNAJC19P2, IGHVIII-26-1, RP11-413N13.1, RP11-586K12.5, RP11-726G23.8,
IGHVIII-25-1, REXO1L9P, ELOCP10, ELOCP34, CTD-3216D2.4, RP11-373F14.2, AC126407.1, RAB9AP5, RP11-5K16.3, USP9YP16, RP11-468N14.8, GU182338.2, CTD-2057D4.2, IGHVII-67-1, NUP210P2, AC010518.3, AL049872.1, RP11-529J17.5, RP11-1437A8.2, TSPY16P, USP9YP33, RP11-76H14.5, RP11-395E19.5, NMTRS-TGA3-1, AC005042.1,
AC006499.9, AC008622.1, AC009121.1, AC011380.1, AC012363.1, AC016734.1, AC018902.1, AC022210.1, AC026449.1, AC055866.1, AC063956.1, AC063956.2, AC069499.1, AC073130.2, AC104581.1, AC105009.1, AL138751.1, AL158839.1, AL162426.1, AL356135.1, AP001888.1, CH17-184J24.2, CH17-184J24.3, CH17-184J24.4, CH17-220P3.1,
CH17-220P3.2, CH17-220P3.3, CR759815.1, CR847794.1, CT476828.15, CT476828.7, CT476828.8, GU182339.6, GU182343.5, GU182351.11, GU182354.3, GU182354.5, GU182358.3, IGHD1-1, IGHD1-14, IGHD1-20, IGHD1-26, IGHD1-7, IGHD1OR15-1A, IGHD1OR15-1B, IGHD2-21, IGHD4-11, IGHD4-17, IGHD4-23, IGHD4-4,
IGHD4OR15-4A, IGHD4OR15-4B, IGHD5-12, IGHD5-18, IGHD5-24, IGHD5-5, IGHD5OR15-5A, IGHD5OR15-5B, IGHD6-13, IGHD6-19, IGHD6-25, IGHD6-6, IGHD7-27, IGHV1OR16-2, IGHVIII-22-2, REXO1L10P, RP1-66C13.2, RP11-145M9.2, RP11-147B8.3, RP11-157B13.10, RP11-23E10.5, RP11-324E6.8, RP11-32B5.4, RP11-483E23.12, RP11-536P16.11,
RP6-166C19.17, RP6-166C19.18, RP6-166C19.20, RP6-166C19.23, SPDYE13, TRBD1, TRDD1, TRDD2, TRDD3, USP9YP24, VN1R105P, WI2-1043J20.1, XXBAC-BCX105G6.11, LL22NC03-102D1.16, TRIM60P10Y, XXBAC-B33L19.10, IGHD3OR15-3A, IGHD3OR15-3B, TSPY24P, RP1-81D8.6, AC006445.1, SLC25A1P2, IGHVII-22-1, RP11-5C23.4, RP11-192I24.1,
CTC-281M20.3, AC010518.2, RP11-147B8.2, GU182352.6, BTG4P1, AC008641.1, GNG5P1, IGHVIII-67-2, IGKV3-34, RP11-27G13.5, RP11-856M7.7, AC137527.2, RP11-536C10.22, IGHVIII-5-1, AL133475.1, RP11-586K12.7, RPS28P1, IGLVVII-41-1, AC005176.3, KRT18P53, CTD-3093M3.1, IGHVII-65-1, GU182353.5, LA16C-60G3.5, AC009892.2,
MRPS18BP1, RP11-284H12.1, RP11-144A16.5, GU182343.7, AC137675.1, LLNLF-191E4.2, AC017019.1, RP6-166C19.12, RP6-166C19.13, RP6-166C19.15, RP6-166C19.19, RP6-166C19.21, RP11-536C10.15, RP11-536C10.17, AL135842.1, AC097463.2, RP1-37N7.7, MRPS16P3, RP11-507A3.1, AC010154.2, USP9YP35, RP11-272G22.1, KB-1582A10.2, RP11-390C19.1, RP4-608O15.4,
IGHVIII-47-1, RP11-269M20.2, CRYGGP, RP11-548K12.11, CYP3A137P, IGHVII-53-1, RP11-1118M6.2, ELOCP9, USP9YP12, REXO1L5P, RP4-562D20.2, RP11-5P18.11, PNPLA4P1, TRDJ1, CT476828.1, CT476828.10, CT476828.12, CT476828.13, CT476828.14, CT476828.16, CT476828.17, CT476828.18, CT476828.19, CT476828.2, CT476828.23,
CT476828.24, CT476828.25, CT476828.3, CT476828.4, CT476828.6, CT476828.9, YWHAEP2, RP11-651H2.1, RP11-139F9.1, USP9YP36, RP1-207H1.2, RP11-483E23.10, IGHV8-51-1, RP11-762J3.1, CDY19P, DBET, RP11-370P15.1, RP11-429G17.2, RP11-56L13.6, TSPY18P, TSPY19P, CTB-83J4.3, IGHV3-50, RBMY1KP, RP11-32D4.1,
RP5-1114G22.1, RP11-483E23.5, RP11-111A24.1, RP5-837O21.8, RP11-354K4.1, IGHVII-62-1, USP9YP23, H2ACP1, MTND3P20, DASS-397D15.5, ELOCP13, RP6-166C19.16, RP11-148O7.2, CYP3A54P, RP11-564H18.1, IGHD3-22, USP9YP6, RP11-463J7.1, RP11-363E6.1, RP11-626K17.2, RP11-100N3.2, RPL34P29, RP11-528M18.3, RP3-468B3.4, IGHVII-51-2

Transcription factor: HIF3A (hypoxia inducible factor 3 subunit alpha)
